# regulation of DNA-templated transcription elongation

Organism: Candida parapsilosis CDC317
Source: Gene Ontology annotations
Aspect: biological process
Evidence codes: IEA electronic annotation

Any process that modulates the frequency, rate or extent of transcription elongation, the extension of an RNA molecule after transcription initiation and promoter clearance by the addition of ribonucleotides catalyzed by a DNA-dependent RNA polymerase.

Genes annotated directly (1):
- SPT5 (transcription elongation factor): acts upstream of or within, IEA

Further genes annotated to more specific terms (2):
ESS1 TFG1

Identifier: GO:0032784
Synonyms: regulation of DNA-dependent transcription, elongation; regulation of DNA-templated transcription, elongation; regulation of transcription elongation, DNA-dependent
Parent terms: is a regulation of DNA-templated transcription
Regulates: regulates DNA-templated transcription elongation
Child terms with annotated genes: positive regulation of DNA-templated transcription, elongation (2); regulation of transcription elongation by RNA polymerase II (2)
